Organism: Homo sapiens
Source: GenCC gene-disease validity submissions

Genes (1):
- PTHLH (parathyroid hormone like hormone): strong (autosomal dominant, Labcorp Genetics (formerly Invitae)) PMID:8662546 PMID:9751753; definitive (autosomal dominant, G2P) PMID:20170896; strong (autosomal dominant, PanelApp Australia) PMID:20015959 PMID:28211986

Disease: brachydactyly type E2
Identifier: MONDO:0013244
